autoimmune thrombocytopenic purpura
Saccharomyces cerevisiae S288C, Alliance of Genome Resources disease annotations

A primary thrombocytopenia that involves relatively few platelets in blood as a result of autoantibodies.

Identifier: DOID:8924
Synonyms: AITP; Autoimmune Thrombocytopenia; autoimmune thrombocytopenias; autoimmune thrombocytopenic purpuras; idiopathic thrombocytopenic purpura; Idiopathic Thrombocytopenic Purpuras
Parent terms: is a primary thrombocytopenia; is a Thrombocytopenic Purpura
Evidence codes: IEA electronic annotation

Associated genes (1):
- PTP1 (tyrosine protein phosphatase PTP1): implicated via orthology, IEA based on PTPN22 (Hsa)
